Relations of Homo sapiens SLC36A1 in curated interaction databases, through Pathway Commons

SLC36A1 interacts with APP (IntAct) [PMID 32814053]; ATP5F1E (IntAct) [PMID 25561175]; ATP5F1EP2 (IntAct) [PMID 25561175]; ATP5PD (IntAct) [PMID 25561175]; ATP5PF (IntAct) [PMID 25561175]; ATP5PO (IntAct) [PMID 25561175]; DDX39A (BioGRID) [PMID 32393512]; LGALS8 (IntAct/BioGRID) [PMID 26186194, 28514442, 33961781]; RIGI (BioGRID) [PMID 32513696]; TRARG1 (BioGRID) [PMID 32296183]; UBB (IntAct) [PMID 25561175]; UBC (IntAct) [PMID 25561175].